X-linked parkinsonism-spasticity syndrome
Homo sapiens, Alliance of Genome Resources disease annotations

A movement disease characterized by slowly progressive development of parkinsonian features and variably penetrant spasticity that has material basis in hemizygous mutation in the ATP6AP2 gene on chromosome Xp11.4.

Identifier: DOID:0112105
Synonyms: X-linked parkinsonism with spasticity; XPDS
Parent terms: is a X-linked recessive disease; is a Parkinsonism
Evidence codes: IAGP association of genotype and phenotype

Associated genes (1):
- ATP6AP2 (ATPase H+ transporting accessory protein 2): implicated, IAGP
